glomerular capillary formation (GO:0072104)
Danio rerio, FishEnrichr library GO Biological Process GeneRIF Predicted zscore

Set type: genes predicted for the term from their co-expression with genes already linked to it

Genes (102):
cul4b, bmb, pard6gb, sae1, epcam, gng2, dtl, vrtn, hells, ttk, axin1, gspt1l, ctnna1, pias4a, bmp15, jmjd6, itpr3, ssrp1a, znf574, galnt3, smarca4a, prpf8, utp25, tmprss4a, fbl,
dkc1, ippk, buc, caprin2, sass6, aurka, ezh2, cdh1, dvl2, mid1ip1l, ddx39ab, rarab, prim1, micall2b, cnp, anln, ncapd2, gdf3, gdf9, ahctf1, foxh1, brca2, rac1a, cyp11a1.1, chd8,
lmo7b, vclb, rb1, ppfia1, nucleolin, cxadr, pip5k1aa, aspm, ninl, urb2, fgfr1a, plk1, hcfc1a, rab8a, llgl1, elovl7b, snu13b, sox19a, ctsba, ctcf, ror2, ajuba, tjp3, cad, pitpnaa,
top2a, hmmr, asz1, pak4, micall2a, sox11b, vangl2, irag2, mylipa, esco2, dnmt1, nipblb, kif11, slc25a25a, chd7, prmt6, sall4, ca15b, uhrf1, hdac1, cdc25b, ccne1, cdt1, pou5f3, tnpo2a,
smyd5, ncaph
